Organism: Homo sapiens
Source: miEAA, NPInter mature

microRNAs (17):
- hsa-miR-466
- hsa-miR-23a-3p
- hsa-miR-33a-3p
- hsa-miR-3157-5p
- hsa-miR-888-3p
- hsa-miR-4307
- hsa-miR-130a-3p
- hsa-miR-2114-3p
- hsa-miR-181a-2-3p
- hsa-miR-512-3p
- hsa-miR-323a-3p
- hsa-miR-23b-3p
- hsa-miR-519e-3p
- hsa-miR-135a-3p
- hsa-miR-515-3p
- hsa-miR-33b-3p
- hsa-miR-3121-3p

microRNA set: SOX21
